Organism: Danio rerio
Source: Alliance of Genome Resources disease annotations
Evidence codes: IEA electronic annotation

Associated genes (1):
- mrps22 (mitochondrial ribosomal protein S22): implicated via orthology, IEA based on MRPS22 (Hsa)

Disease: combined oxidative phosphorylation deficiency 5
A combined oxidative phosphorylation deficiency characterized by severe hypotonia, lactic academia and congenital hyperammonemia that has material basis in homozygous or compound heterozygous mutation in the MRPS22 gene on chromosome 3q23.
Identifier: DOID:0111473
Synonyms: COXPD5; hypotonia with lactic acidemia and hyperammonemia
Parent terms: is a autosomal recessive disease; is a combined oxidative phosphorylation deficiency
